microRNA set: response to anoxia (GO:0034059)
Species: Mus musculus
Database: miEAA, GO Annotations indirect mature

microRNAs (17):
- mmu-miR-1187
- mmu-miR-185-5p
- mmu-miR-466a-5p
- mmu-miR-466j
- mmu-miR-466l-5p
- mmu-miR-297a-5p
- mmu-miR-466h-5p
- mmu-miR-669m-5p
- mmu-miR-3473a
- mmu-miR-466m-5p
- mmu-miR-466e-5p
- mmu-miR-466d-5p
- mmu-miR-466k
- mmu-miR-882
- mmu-miR-466n-5p
- mmu-miR-466p-5p
- mmu-miR-466i-5p
